# PMC10195082-elife-82057-supp1.xlsx-RNAseq DUX4-F67A-DUX4F67A geneName DUX4

Organism: Homo sapiens
Source: Enrichr library Rummagene transcription factors
Set type: gene sets mined from supplementary tables of open-access papers
Resource: https://rummagene.com/

Genes (137):
- ACSL5 (acyl-CoA synthetase long chain family member 5)
- ANGPTL1 (angiopoietin like 1)
- ANO4 (anoctamin 4)
- APOBEC3B (apolipoprotein B mRNA editing enzyme catalytic subunit 3B)
- APOBEC3D (apolipoprotein B mRNA editing enzyme catalytic subunit 3D)
- APOBEC3F (apolipoprotein B mRNA editing enzyme catalytic subunit 3F)
- APOBEC3G (apolipoprotein B mRNA editing enzyme catalytic subunit 3G)
- APOBEC3H (apolipoprotein B mRNA editing enzyme catalytic subunit 3H)
- APOL1 (apolipoprotein L1)
- APOL2 (apolipoprotein L2)
- APOL3 (apolipoprotein L3)
- APOL4 (apolipoprotein L4)
- APOL6 (apolipoprotein L6)
- ATF3 (activating transcription factor 3)
- ATP10A (ATPase phospholipid transporting 10A (putative))
- BATF2 (basic leucine zipper ATF-like transcription factor 2)
- BATF3 (basic leucine zipper ATF-like transcription factor 3)
- BOC (BOC cell adhesion associated, oncogene regulated)
- BST2 (bone marrow stromal cell antigen 2)
- C1R (complement C1r)
- C1S (complement C1s)
- C3AR1 (complement C3a receptor 1)
- C4A (complement C4A (Chido/Rodgers blood group))
- C4B (complement C4B (Chido/Rodgers blood group))
- C4B_2 (complement component 4B (Chido/Rodgers blood group), copy 2)
- CASP1 (caspase 1)
- CCDC3 (coiled-coil domain containing 3)
- CD74 (CD74 molecule)
- CIITA (class II major histocompatibility complex transactivator)
- CMPK2 (cytidine/uridine monophosphate kinase 2)
- CSF1 (colony stimulating factor 1)
- CTSS (cathepsin S)
- CXCL10 (C-X-C motif chemokine ligand 10)
- CXCL11 (C-X-C motif chemokine ligand 11)
- CXCL9 (C-X-C motif chemokine ligand 9)
- DDX60 (DExD/H-box helicase 60)
- DES (desmin)
- DGKG (diacylglycerol kinase gamma)
- DHX58 (DExH-box helicase 58)
- DTX3L (deltex E3 ubiquitin ligase 3L)
- EPSTI1 (epithelial stromal interaction 1)
- FBXO6 (F-box protein 6)
- GBP1 (guanylate binding protein 1)
- GBP2 (guanylate binding protein 2)
- GBP3 (guanylate binding protein 3)
- GBP5 (guanylate binding protein 5)
- GCH1 (GTP cyclohydrolase 1)
- GJD3 (gap junction protein delta 3)
- GMPR (guanosine monophosphate reductase)
- GSAP (gamma-secretase activating protein)
- HAPLN3 (hyaluronan and proteoglycan link protein 3)
- HELZ2 (helicase with zinc finger 2)
- HERC6 (HECT and RLD domain containing E3 ubiquitin protein ligase family member 6)
- HLA-DRA (major histocompatibility complex, class II, DR alpha)
- HLA-DRB1 (major histocompatibility complex, class II, DR beta 1)
- HLA-DRB3 (major histocompatibility complex, class II, DR beta 3)
- HLA-DRB4 (major histocompatibility complex, class II, DR beta 4)
- HLA-DRB5 (major histocompatibility complex, class II, DR beta 5)
- ICAM1 (intercellular adhesion molecule 1)
- IDO1 (indoleamine 2,3-dioxygenase 1)
- IFI27 (interferon alpha inducible protein 27)
- IFI27L1 (interferon alpha inducible protein 27 like 1)
- IFI27L2 (interferon alpha inducible protein 27 like 2)
- IFI35 (interferon induced protein 35)
- IFI44 (interferon induced protein 44)
- IFI44L (interferon induced protein 44 like)
- IFIH1 (interferon induced with helicase C domain 1)
- IFIT1 (interferon induced protein with tetratricopeptide repeats 1)
- IFIT1B (interferon induced protein with tetratricopeptide repeats 1B)
- IFIT2 (interferon induced protein with tetratricopeptide repeats 2)
- IFIT3 (interferon induced protein with tetratricopeptide repeats 3)
- IFITM1 (interferon induced transmembrane protein 1)
- IFITM3 (interferon induced transmembrane protein 3)
- IL15RA (interleukin 15 receptor subunit alpha)
- IL18BP (interleukin 18 binding protein)
- IL31RA (interleukin 31 receptor A)
- IRF1 (interferon regulatory factor 1)
- IRF7 (interferon regulatory factor 7)
- ISG15 (ISG15 ubiquitin like modifier)
- ISG20 (interferon stimulated exonuclease gene 20)
- ITGA2 (integrin subunit alpha 2)
- JAK2 (Janus kinase 2)
- LAP3 (leucine aminopeptidase 3)
- MDGA1 (MAM domain containing glycosylphosphatidylinositol anchor 1)
- MLKL (mixed lineage kinase domain like pseudokinase)
- MX1 (MX dynamin like GTPase 1)
- MX2 (MX dynamin like GTPase 2)
- NLRC5 (NLR family CARD domain containing 5)
- NMI (N-myc and STAT interactor)
- OAS1 (2'-5'-oligoadenylate synthetase 1)
- OAS2 (2'-5'-oligoadenylate synthetase 2)
- OAS3 (2'-5'-oligoadenylate synthetase 3)
- OASL (2'-5'-oligoadenylate synthetase like)
- PARP12 (poly(ADP-ribose) polymerase family member 12)
- PARP14 (poly(ADP-ribose) polymerase family member 14)
- PARP9 (poly(ADP-ribose) polymerase family member 9)
- PLEKHN1 (pleckstrin homology domain containing N1)
- PML (PML nuclear body scaffold)
- PSMB10 (proteasome 20S subunit beta 10)
- PSMB8 (proteasome 20S subunit beta 8)
- RIGI (RNA sensor RIG-I)
- RNF213 (ring finger protein 213)
- RSAD2 (radical S-adenosyl methionine domain containing 2)
- RTP4 (receptor transporter protein 4)
- SAMD9L (sterile alpha motif domain containing 9 like)
- SAMHD1 (SAM and HD domain containing deoxynucleoside triphosphate triphosphohydrolase 1)
- SECTM1 (secreted and transmembrane 1)
- SEPTIN4 (septin 4)
- SERPING1 (serpin family G member 1)
- SLAMF8 (SLAM family member 8)
- SLC15A3 (solute carrier family 15 member 3)
- SOCS1 (suppressor of cytokine signaling 1)
- SP110 (SP110 nuclear body protein)
- SQOR (sulfide quinone oxidoreductase)
- SSTR2 (somatostatin receptor 2)
- STAT1 (signal transducer and activator of transcription 1)
- STAT2 (signal transducer and activator of transcription 2)
- TAP1 (transporter 1, ATP binding cassette subfamily B member)
- TAP2 (transporter 2, ATP binding cassette subfamily B member)
- TDRD7 (tudor domain containing 7)
- TESK2 (testis associated actin remodelling kinase 2)
- THEMIS2 (thymocyte selection associated family member 2)
- TLR3 (toll like receptor 3)
- TMEM140 (transmembrane protein 140)
- TNC (tenascin C)
- TNFAIP2 (TNF alpha induced protein 2)
- TNFRSF14 (TNF receptor superfamily member 14)
- TNFSF10 (TNF superfamily member 10)
- TNFSF13B (TNF superfamily member 13b)
- TYMP (thymidine phosphorylase)
- UBA7 (ubiquitin like modifier activating enzyme 7)
- UBE2L6 (ubiquitin conjugating enzyme E2 L6)
- USP18 (ubiquitin specific peptidase 18)
- USP41P (ubiquitin specific peptidase 41, pseudogene)
- WARS1 (tryptophanyl-tRNA synthetase 1)
- XAF1 (XIAP associated factor 1)
- XIRP1 (xin actin binding repeat containing 1)

Study: PMC10195082
